Organism: Mus musculus
Source: Gene Ontology annotations
Aspect: biological process
Evidence codes: IEA electronic annotation; ISO sequence orthology; ISS sequence or structural similarity

Genes annotated directly (2):
- Micall1 (microtubule associated monooxygenase, calponin and LIM domain containing -like 1): involved in, ISS; IEA; ISO
- Vps13b (vacuolar protein sorting 13B): involved in, ISS; IEA; ISO

GO term: slow endocytic recycling
The directed movement of membrane-bounded vesicles from deep (non-peripheral) compartments endocytic compartments back to the plasma membrane where they are recycled for further rounds of transport.
Identifier: GO:0032458
Parent terms: is a endocytic recycling
